Organism: Homo sapiens
Source: Harmonizome dataset HPO Gene-Disease Associations
Set type: phenotype
Association: gene-phenotype associations by mapping disease genes to disease phenotypes
Measurement: association by data aggregation

Genes (16):
ANKH CHD7 COL11A2 COL2A1 EYA1 FAM20C FGF10 FGFR2 FGFR3 FLNB GDF6 GJA1 HOXA2 PAX1 PORCN SEMA3E

Gene set: mixed hearing impairment
A type of hearing loss resulting from a combination of conductive hearing impairment and sensorineural hearing impairment. (Human Phenotype Ontology, HP_0000410)
Link: http://compbio.charite.de/hpoweb/showterm?id=HP:0000410
